Organism: Rattus norvegicus
Source: Gene Ontology annotations
Aspect: molecular function
Evidence codes: ISO sequence orthology

Genes annotated directly (2):
- Rrm2 (ribonucleotide reductase regulatory subunit M2): contributes to, ISO
- Rrm1 (ribonucleotide reductase catalytic subunit M1): contributes to, ISO

GO term: ribonucleoside-diphosphate reductase activity, glutaredoxin disulfide as acceptor
Catalysis of the reaction: 2'-deoxyribonucleoside diphosphate + glutaredoxin disulfide + H2O = ribonucleoside diphosphate + glutaredoxin.
Identifier: GO:0036175
Parent terms: is a ribonucleoside-diphosphate reductase activity
